Organism: Homo sapiens
Source: Enrichr library Rummagene kinases
Set type: gene sets mined from supplementary tables of open-access papers
Resource: https://rummagene.com/

Genes (527):
ABCA12 ABCC3 ABTB3 ACACA ACKR3 ACOX2 ACSM3 ACTG2 ADCY5 ADD2 ADGRF1 ADRB2 ADTRP AGR3 AKT3 ALDH3B2 ALDH4A1 ALDOC ANKRD37 ANP32E APOBEC3B APOBEC3D APOBEC3F APOBEC3G APOBEC3H
APPBP2 AR AREG ARHGAP6 ARNT2 ART3 ASPHD1 ATL2 ATP6V1C2 B3GNT5 B4GALT6 BCAS1 BCAS3 BCL2L14 BEAN1 BEX1 BEX2 BLTP2 BMERB1 BMP6 BTG3 C1QTNF7 CA13 CACNB1 CADPS
CAPN13 CAPN6 CASC3 CATSPERB CCDC34 CCDC73 CDCA2 CDH13 CDK12 CDK18 CDKN2A CDR2L CEACAM1 CEACAM5 CEACAM6 CEACAM7 CELSR3 CENPF CES1 CES1P1 CFAP70 CGAS CHAD CHI3L1 CHMP4C
CHST5 CHST6 CISD3 CKS1B CLCA2 CLCN4 CLEC3A CNKSR2 COBL COL13A1 COL17A1 COL22A1 COL24A1 COL25A1 COL27A1 COL2A1 COL9A3 COLGALT2 CORO6 CRAT CRISP3 CRISPLD1 CRYAB CUEDC1 CWC25
CXCL16 CXCL17 CYB5A CYP27A1 DACH1 DCHS2 DCX DDX11 DDX11L8 DDX12P DDX52 DEK DEPDC1B DIO2 DLGAP1 DRC10 DSC2 DSC3 DSCC1 DSG2 DUSP14 DUSP4 DUSP6 E2F2 ECHDC3
EDN2 EGLN3 ELAVL2 ELF5 ELOVL7 EN1 EPHX2 EPN3 EPOP ERAL1 ERBB2 EXTL1 F13A1 F2RL1 F3 F7 FAIM2 FAM131B FAM171A1 FAM171B FAM184A FBP1 FBXL14 FBXL20 FBXO2
FGB FGD1 FGFR4 FGG FIBCD1 FOXA1 FOXC1 FOXO3 FRMD3 FSTL3 FZD7 GABRP GALNT10 GALNT13 GALNT6 GASK1A GATA2 GCNT2 GDPD1 GIPC3 GJB2 GLP1R GNA14 GPAT3 GPR143
GPR63 GPRC5B GPRC5C GPT2 GPX2 GRB7 GREP1 GRIK3 GRIN1 GRIN2A GRIN2C GRM4 GSTM2 GSTP1 H3C13 H3C14 H3C15 HAS3 HEATR6 HEY2 HID1 HILPDA HMGA2 HMGCS2 HNF4G
HORMAD1 HOXB2 HOXB3 HOXB4 HOXB5 HOXB6 HOXD8 HPGD HPN HSPD1 ID1 IFIH1 IFIT2 IFT20 IGF2BP3 IL17RD IL33R IL34 INPP4B INPP5J IQCJ IRX1 ISYNA1 ITGA3 ITGB8
ITPR2 IYD KBTBD11 KCNJ3 KCNK5 KCTD9 KHDRBS3 KIF14 KIF26A KIT KMO KRT23 KRT6A KRT6B KRT6C KRTCAP3 KYNU L3MBTL4 LANCL2 LARGE2 LASP1 LFNG LGR6 LIN9 LLGL2
LMO3 LONRF3 LPL LRAT LRGUK LRP2 LRP6 LRRC20 LRRIQ1 LUZP2 LYPD5 MAB21L4 MAIP1 MALL MAP2 MAP3K21 MARS2 MBOAT1 MCCC1 MCTP2 MED1 MED24 MELK MELTF METTL8
MFGE8 MFSD2A MGAM2 MGLL MGP MIEN1 MLLT6 MLPH MMP10 MMP7 MNX1 MOB3B MOCOS MORN3 MRPL45 MS4A2 MSL1 MSLN MUC19 MUC2 MYBL1 NANOS1 NBEA NCMAP NDC80
NDRG2 NEK2 NEK8 NES NEUROD2 NFIB NFIX NHERF1 NKD1 NR2F1 NRK NUF2 NUFIP2 OBSCN OPLAH ORMDL3 OVGP1 PAK3 PALM PAPSS1 PAX9 PBK PCDH20 PCDHA6 PCDHA8
PCGF2 PCSK5 PDZD4 PEG3 PEX11A PEX5L PGAP3 PGBD5 PHACTR3 PHF12 PHGDH PIGS PIP4K2B PIP4P2 PLCG2 PLEKHB1 PLEKHG4 PLP1 PLXDC1 PM20D2 PMAIP1 PNMT POF1B POLDIP2 PPFIA2
PPM1J PPP1R1B PRDM8 PRKX PRKY PROB1 PRODH PRR15 PRRG3 PSG1 PSG3 PSG4 PSG6 PSG7 PSG8 PSG9 PSMB3 PSMD3 PSTPIP2 PTGFR PTHLH RAD51AP1 RAPGEFL1 RARA RASD2
REEP1 RERG RFX8 RGMA RHPN2 RHPN2P1 RIC3 RIMS1 RND1 RND2 RNF182 RNF43 ROPN1 ROPN1B RPL19 RPL23 RPL23A RPS6KB1 RSKR RTP4 RUMY1 RUMY2 RUMY3 RUMY4 S100A1
S100A7 S100A7A S100A7P3 S100A8 SACK1A SACK1E SAMD11 SAMD12 SARM1 SCML2 SCNN1A SDF2 SEPTIN3 SERHL SERHL2 SERPINA10 SERPINE1 SFN SFRP1 SFT2D2 SHC4 SIDT1 SIM1 SKA1 SLC12A1
SLC25A18 SLC25A37 SLC26A2 SLC27A6 SLC2A12 SLC46A1 SLC60A1 SMOC1 SNPH SOCS7 SORBS2 SOX10 SOX6 SP6 SPDEF SPNS2 SRCIN1 SRD5A3 SSH2 ST3GAL6 ST6GALNAC3 ST6GALNAC5 ST8SIA1 STAC STARD3
STOX2 STRC STRCP1 STXBP5L STYK1 SUSD4 SYNM SYT14 SYT16 SYT17 SYTL5 TADA2A TAF4B TANC2 TANK TCAP TDRD9 TENM3 THRA TIPE3 TM7SF3 TMC5 TMCC2 TMEM14A TMEM184A
TMEM200C TMEM40 TMEM86A TMPRSS3 TMPRSS4 TNFAIP1 TOX3 TP53BP2 TP53INP2 TPO TRAF4 TRIM3 TSPAN15 TTYH1 TUB TUBD1 TYMS UGT8 UNC119 UNC5A USP13 USP18 USP41P VANGL2 VASH2
VEGFC VIPR1 VMA12 VMP1 VSTM2A VXN WIPF2 WIPF3 WNK3 WNT5B WNT7B XK ZBTB7C ZBTB8B ZC3H12A ZDHHC11 ZDHHC11B ZIC1 ZIC4 ZNF107 ZNF208 ZNF366 ZNF385C ZNF521 ZNF729
ZNF91 ZNF99

Gene list: PMC10338679-41419 2023 5908 MOESM11 ESM.xlsx-DEGs HER2 Vs TNBC-Unnamed 1 ERBB2
Study: PMC10338679
